# cydB/appC KO iModulon

Organism: Escherichia coli K-12 MG1655
Source: iModulonDB, dataset precise1k
Method: independent component analysis of an RNA expression compendium
Expression variance explained: 0.12%

Member genes:
- cyoB (b0431): cytochrome bo3 ubiquinol oxidase subunit 1 [Energy production and conversion]
- cydB (b0734): cytochrome bd-I ubiquinol oxidase subunit II [Energy production and conversion]
- ybgE (b0735): cyd operon protein YbgE [Function unknown]
- appC (b0978): cytochrome bd-II ubiquinol oxidase subunit I [Energy production and conversion]
- appB (b0979): cytochrome bd-II ubiquinol oxidase subunit II [Energy production and conversion]
- appA (b0980): periplasmic phosphoanhydride phosphatase/multiple inositol-polyphosphate phosphatase [Function unknown]
- menE (b2260): o-succinylbenzoate--CoA ligase [Coenzyme transport and metabolism]
- menC (b2261): o-succinylbenzoate synthase [Coenzyme transport and metabolism]
- nuoB (b2287): NADH:quinone oxidoreductase subunit B [Energy production and conversion]
- yjjY (b4402): protein YjjY
- cydX (b4515): cytochrome bd-I ubiquinol oxidase subunit CydX [Function unknown]

Function: cydB/appC KO and compensatory regulatory changes
Category: Uncharacterized
